3-galactosyl-N-acetylglucosaminide 4-alpha-L-fucosyltransferase activity
Canis lupus familiaris, Gene Ontology annotations

Catalysis of the reaction: GDP-L-fucose + beta-D-galactosyl-(1,3)-N-acetyl-D-glucosaminyl-R = GDP + beta-D-galactosyl-(1,3)-[alpha-L-fucosyl-(1,4)]-N-acetyl-D-glucosaminyl-R.

Identifier: GO:0017060
Parent terms: is a fucosyltransferase activity
Aspect: molecular function
Evidence codes: IEA electronic annotation

Genes annotated directly (1):
- FUT5 (fucosyltransferase 5 (alpha (1,3) fucosyltransferase)): enables, IEA
